Spherocytosis
Homo sapiens, Harmonizome dataset DisGeNET Gene-Disease Associations

The presence of erythrocytes that are sphere-shaped. (Human Phenotype Ontology, HP_0004444)

Link: https://www.disgenet.org/browser/0/1/0/C0553720
Set type: disease
Association: gene-disease associations curated from genetic association studies
Measurement: genetic association by data aggregation from genome-wide association and other genetic association studies

Genes (57):
- ABCC1 (ATP binding cassette subfamily C member 1 (ABCC1 blood group))
- ACE (angiotensin I converting enzyme)
- ADD2 (adducin 2)
- ANK1 (ankyrin 1)
- BBC3 (BCL2 binding component 3)
- BDNF (brain derived neurotrophic factor)
- CASP3 (caspase 3)
- CAT (catalase)
- CCL3 (C-C motif chemokine ligand 3)
- CREBBP (CREB binding lysine acetyltransferase)
- CSF1 (colony stimulating factor 1)
- DUSP22 (dual specificity phosphatase 22)
- EGFR (epidermal growth factor receptor)
- EIF4E (eukaryotic translation initiation factor 4E)
- EPB42 (erythrocyte membrane protein band 4.2)
- GABPA (GA binding protein transcription factor subunit alpha)
- GATA1 (GATA binding protein 1)
- GRIK1 (glutamate ionotropic receptor kainate type subunit 1)
- GRIN2A (glutamate ionotropic receptor NMDA type subunit 2A)
- HCRT (hypocretin neuropeptide precursor)
- HGF (hepatocyte growth factor)
- HMGB1 (high mobility group box 1)
- HMOX1 (heme oxygenase 1)
- HSP90AA1 (heat shock protein 90 alpha family class A member 1)
- HSPA4 (heat shock protein family A (Hsp70) member 4)
- IL1B (interleukin 1 beta)
- IL25 (interleukin 25)
- IL6 (interleukin 6)
- IVL (involucrin)
- KRT1 (keratin 1)
- MAPK3 (mitogen-activated protein kinase 3)
- MARCKSL1 (MARCKS like 1)
- MC4R (melanocortin 4 receptor)
- MMP2 (matrix metallopeptidase 2)
- MMP9 (matrix metallopeptidase 9)
- MYDGF (myeloid derived growth factor)
- NFE2L2 (NFE2 like bZIP transcription factor 2)
- NOS2 (nitric oxide synthase 2)
- NOS3 (nitric oxide synthase 3)
- NOX4 (NADPH oxidase 4)
- OPN1LW (opsin 1, long wave sensitive)
- PAG1 (phosphoprotein membrane anchor with glycosphingolipid microdomains 1)
- PCBP4 (poly(rC) binding protein 4)
- PDE5A (phosphodiesterase 5A)
- PMAIP1 (phorbol-12-myristate-13-acetate-induced protein 1)
- PRKAA1 (protein kinase AMP-activated catalytic subunit alpha 1)
- PTGS2 (prostaglandin-endoperoxide synthase 2)
- S100A8 (S100 calcium binding protein A8)
- SIRT3 (sirtuin 3)
- SLC4A1 (solute carrier family 4 member 1 (Diego blood group))
- SOD2 (superoxide dismutase 2)
- SPTA1 (spectrin alpha, erythrocytic 1)
- SPTB (spectrin beta, erythrocytic)
- TLR5 (toll like receptor 5)
- TNF (tumor necrosis factor)
- TP53 (tumor protein p53)
- WLS (Wnt ligand secretion mediator)
